hemangioblastoma
Mus musculus, Alliance of Genome Resources disease annotations

A benign tumor of the nervous system that may occur sporadically or in association with VON HIPPEL-LINDAU DISEASE. It accounts for approximately 2% of intracranial tumors, arising most frequently in the cerebellar hemispheres and vermis. Histologically, the tumors are composed of multiple capillary and sinusoidal channels lined with endothelial cells and clusters of lipid-laden pseudoxanthoma cells. Usually solitary, these tumors can be multiple and may also occur in the brain stem, spinal cord, retina, and supratentorial compartment. Cerebellar hemangioblastomas usually present in the third decade with INTRACRANIAL HYPERTENSION, and ataxia. (From DeVita et al., Cancer: Principles and Practice of Oncology, 5th ed, pp2071-2)

Identifier: DOID:5241
Synonyms: capillary hemangioblastoma; hemangioblastomas; Multiple Hemangioblastoma; multiple hemangioblastomas
Parent terms: is a hemangioma; is a capillary hemangioma
Child terms with annotated genes: von Hippel-Lindau disease (6)
Evidence codes: IEA electronic annotation

Associated genes (4):
- Cxcr4 (C-X-C motif chemokine receptor 4): marker via orthology, IEA based on CXCR4 (Hsa)
- Dll4 (delta like canonical Notch ligand 4): marker via orthology, IEA based on DLL4 (Hsa)
- Hey1 (hairy/enhancer-of-split related with YRPW motif 1): marker via orthology, IEA based on HEY1 (Hsa)
- Notch4 (notch 4): marker via orthology, IEA based on NOTCH4 (Hsa)

Further genes annotated to more specific terms (6):
Epas1, Mmp3, Vhl, Slc18a1, Hif1a, Ccnd1
